ILK (integrin linked kinase)
Homo sapiens, KEA3, BioGRID 2021 library

Content: binding partners from BioGRID

Interacting proteins (254):
MAPK3, CDIPT, NCK2, TRIM25, SLC25A10, TRIM27, RNF19A, FERMT3, CCT4, DNAJA2, OTUD4, AIFM1, FANCI, TP63, ATP1A1, SNW1, NSMCE2, HSPA2, TOMM22, ITGA5, SHROOM3, KIF2A, HSP90AA1, GLUD1, KPNB1,
CLN6, COPB2, MARS1, CYLD, PARVG, GSK3B, AKAP8L, HAX1, DDX21, CKB, EFTUD2, SDCBP, HIF1AN, MAGED1, PLEKHA4, CDH1, HSPH1, PXN, SSR4, CDV3, LSM11, FAF1, LMNB1, SIRPA, CCT5,
HSPB1, MOV10, CIT, SERPINA4, ITGB3, ADAM12, TUBB2A, DNAJA1, RCN1, ACACA, ADNP, CCT3, POSTN, GEMIN4, WDR6, FERMT1, CALU, S100A9, SDF4, SLC2A1, SHMT2, MTM1, ATP5MK, IRS4, UGP2,
SH2B3, TWF2, CCT7, IMMP2L, ERH, UBAP2L, ILK, MAPK1, STUB1, SSBP1, CNNM3, CDC25C, OXA1L, FBXO6, RHOT1, HSPA6, HEATR1, DDX17, LASP1, VKORC1, NAP1L1, ILKAP, SLC25A1, BRD7, ZNF579,
KIF23, AUP1, PDLIM5, PRKDC, SEC61A1, ATP2A2, DNAAF5, RHOT2, DHX36, EGLN3, CAD, EML4, IGF2BP1, SUMO2, TIMM50, ELOC, KRT73, MBP, ZNF205, DPM1, PKP2, ACP6, ITGB1, ATAD3A, TUBB6,
RCN2, DDX3X, RAN, CCT8, MATK, GALK1, XPO1, RAF1, TRABD, CCT2, CCT6A, CTSD, PRPSAP1, RPN1, DHX15, HNRNPM, HSPA8, MTOR, ITGAV, ZNF746, SLC25A22, SPINT2, MIPEP, NDUFS3, TRIM28,
NPR2, ATP5F1A, PFKP, PNPLA6, ATP5F1B, MMS19, EMD, PDPK1, ABCF2, LPCAT1, SNRNP35, ALYREF, ATP5ME, SHC1, CUL3, FERMT2, GCN1, NXF1, CUL1, SLC16A1, ECT2, ZNF568, RANBP9, DNAJA3, RPL13,
LONP1, SFXN3, AKAP8, NOTCH1, COPG1, SLC25A13, COXFA4, FASN, PARVA, CUL5, FAT1, RSU1, PUF60, COPS5, LMNA, TUBB4A, RMC1, RUVBL2, HNRNPF, PRKAR1A, POLR2B, TECR, PARVB, DDX5, AKT1,
RBBP7, HLA-A, ZC3HAV1, RUVBL1, PICALM, MYC, FKBP5, CHMP4B, LIMS2, MYO1D, CGAS, SSR1, CTNNA1, SOX2, MRPL44, DNAJB11, EWSR1, CSK, PTPN11, TCP1, CAPRIN1, CARM1, HACL2, APEX1, ABCE1,
RRP8, NOC2L, HAUS5, CTNNB1, FN1, SRRM2, TRAFD1, ZNF133, IPO7, LIMS1, RICTOR, PPP6C, PNKD, PPAT, VRK2, ICAM5, ZBTB48, IMMP1L, KIF14, TUBA4A, ITGB4, SCO2, SLC12A2, CCDC47, BAG2,
UCK2, RIPK4, ILF3, CYP26A1
